Organism: Homo sapiens
Source: miEAA, NPInter precursor

microRNAs (7):
hsa-mir-107 hsa-mir-181d hsa-mir-320a hsa-mir-448 hsa-mir-451a hsa-mir-6838 hsa-mir-98

microRNA set: NONHSAG036740
